nucleotidyltransferase activity
Pseudomonas aeruginosa PAO1, Gene Ontology annotations

Catalysis of the transfer of a nucleotidyl group from one compound (donor) to another (acceptor).

Identifier: GO:0016779
Parent terms: is a transferase activity, transferring phosphorus-containing groups
Child terms with annotated genes: polyribonucleotide nucleotidyltransferase activity (1); glucose-1-phosphate thymidylyltransferase activity (1); tRNA nucleotidyltransferase activity (1); DNA polymerase activity (13); [glutamine synthetase]-adenylyl-L-tyrosine phosphorylase activity (1); diguanylate cyclase activity (20); L-threonylcarbamoyladenylate synthase activity (1); adenylyltransferase activity (15); cytidylyltransferase activity (6); guanylyltransferase activity (5); uridylyltransferase activity (4); RNA polymerase activity (8)
Aspect: molecular function
Evidence codes: IBA biological aspect of ancestor; IDA direct assay; IEA electronic annotation

Genes annotated directly (4):
- mobA (molybdenum cofactor guanylyltransferase): enables, IBA; IEA
- moeB (molybdopterin biosynthesis protein MoeB): enables, IBA
- PA2103 (molybdopterin biosynthesis protein MoeB): enables, IBA
- PA2138 (multifunctional non-homologous end joining protein LigD): enables, IDA PMID:15520014

Genes annotated directly: enables, IEA (19):
- PA0022 (threonylcarbamoyl-AMP synthase)
- algA (bifunctional mannose-1-phosphate guanylyltransferase/mannose-6-phosphate isomerase)
- PA0213 (phosphoribosyl-dephospho-CoA transferase)
- PA0715 (hypothetical protein)
- cca (multifunctional tRNA nucleotidyl transferase/2'3'-cyclic phosphodiesterase/2'nucleotidase/phosphatase)
- glnD (bifunctional uridylyltransferase/uridylyl-removing protein)
- PA4917 (hypothetical protein)
- pcnB (poly(A) polymerase)
- PA1406 (hypothetical protein)
- PA0597 (nucleotidyl transferase)
- PA1090 (hypothetical protein)
- dnaG (DNA primase)
- glmU (bifunctional glucosamine-1-phosphate acetyltransferase/N-acetylglucosamine-1-phosphate uridyltransferase)
- wbpW (phosphomannose isomerase/mannose-1-phosphate guanylyl transferase)
- rfaE (bifunctional heptose 7-phosphate kinase/heptose 1-phosphate adenyltransferase)
- glnE (bifunctional glutamine-synthetase adenylyltransferase/deadenyltransferase)
- PA5023 (hypothetical protein)
- nadD (nicotinic acid mononucleotide adenylyltransferase)
- pslB (biofilm formation protein PslB)

Further genes annotated to more specific terms (55):
cdsA coaD cobP cysD cysN dinB dnaE dnaN dnaQ dnaX fliA galU holA holB holC ispD kdsB morA mucR PA0169 PA0285 PA0290 PA0338 PA0574 PA0575
PA0669 PA0847 PA1107 PA1181 PA1366 PA1851 PA1957 PA2771 PA2870 PA3177 PA3233 PA3343 PA4332 PA4843 PA5487 pnp polA polB ribF rmlA rph rpoA rpoB rpoC rpoD
rpoS rpoZ thiI tpbB wspR
